Organism: Homo sapiens
Source: Harmonizome dataset CCLE Cell Line Proteomics
Set type: cell line
Association: gene-cell line associations by differential expression of genes across cell lines
Measurement: protein expression by mass spectrometry

Genes (349):
SNX27, FBXO38, AGO3, ZMYM3, FSTL1, SMPDL3B, MOSPD2, CTBS, HDAC9, RBM38, HEATR5B, ABHD4, ATP6V0D1, MED14, TCEAL5, ECI2, WRN, ADAT3, PFKM, ACLY, KIF15, TRAF2, MRPL27, SDHC, CCDC43,
PDCD7, GGA1, PLEKHM2, AGPAT1, SORBS1, RAB9A, BST1, PRXL2B, PPP6R1, TRUB2, NUMA1, POTEF, BAG4, KIAA2013, SRSF8, SIX4, SNAPC2, RXRB, SPR, ANKRD12, RCSD1, RANGAP1, MCM6, CENATAC, VPS33B,
VPS33A, LSM1, RCL1, GXYLT1, CKS1B, CCDC57, ATP6V0C, UBE2J2, POLR3E, CRYBG2, HBA1, SPRY2, FBXW7, PCBD1, DHRS2, CFAP298, MED13L, FNBP4, PPP3R2, EPG5, TUBB3, PRCP, PAFAH1B3, MAGEB2, BROX,
ULBP2, PLCG1, DR1, TANK, TGM2, TPR, VCP, SLC12A2, PMF1-BGLAP, FXR1, SAFB2, MSRB3, ACP1, R3HDM1, ALDH4A1, SMOC1, BRWD1, TMEM65, MAN1A2, GLT8D1, GMDS, PSMD14, NSFL1C, SPICE1, RBM26,
RPS7, CRADD, FRMD6, WDR73, COPS6, NTPCR, TNFSF13B, DTX3, RASAL1, DDIT3, HNRNPH3, PRMT7, BUD23, RPP21, RAB14, PYROXD2, H2AC18, RPS23, PDCD2, SCAMP4, A2M, IFT38, EARS2, CISD2, PTPA,
ZCCHC3, SCN11A, REPIN1, DAB2IP, TPMT, PARD3, VPS18, RDH11, ATAD2B, EPB41, ZER1, ERRFI1, ACTBL2, ERBIN, CNKSR2, MRPS34, ATIC, VAMP7, KRT14, CSRP1, CDC7, CDKN2C, POLR3F, STXBP4, TSC22D2,
GNG12, HERC2, FAM114A2, NT5C, COPA, MTHFSD, DTNA, EVPL, HELZ, RGS14, HDHD5, PRKDC, EPHX4, MYL6B, ZNF280C, KLC3, EMC2, HLA-DRB1, GIT1, CHD1, PCNP, SRCAP, DNAJC7, PHC1, SPTBN1,
TRABD, METTL13, CLIC4, ZBTB33, WARS1, VAPB, IFT88, GALK2, PIK3C3, ZCCHC24, NEMF, RFX5, SRSF10, SCLT1, ILKAP, ZBTB10, PRKRA, NBAS, SLC16A7, HACD3, VAMP2, HLA-C, RBPJ, EGLN1, WASHC4,
MRPL38, ZMYND8, ZNF598, FAHD2B, PSG1, IL6ST, KAT5, OBI1, FAM111B, HSPA1A, ARHGEF17, UBLCP1, QRICH1, LLGL2, EFTUD2, GNPNAT1, LPCAT1, PRKCA, GLIPR2, CWC22, SELENON, RHBDF1, RPS27L, CMBL, NKIRAS2,
RWDD4, BID, UBN2, WDR91, TFAP4, OGFOD1, EPS8L1, HTT, SAMD9L, DDX19A, MZT1, ABHD12, ZDHHC13, ERICH5, SOD1, ZNF408, AMBRA1, DRG2, RMI2, AMH, CBX5, MRM2, ZCCHC9, KIRREL1, SMARCAD1,
MMUT, GLCE, USP36, SRPRB, ATP11C, RANBP2, SUOX, KIF3A, SUGT1, EEF1D, NARS2, FHL1, GAPDHS, SUCLG2, CREB1, ATP2A2, BRD9, MDH2, NOL9, PRPS1, REXO2, CRTC1, NCOR2, E4F1, SLC18A1,
FBXO21, SERPINB8, DSG2, CYB5B, WDR20, MBNL1, GOSR1, PNO1, NUDT6, KIF1B, FHIT, PEPD, ACD, RBM25, MYOF, METTL2B, RCAN3, DARS2, MCM2, SYNC, SOD2, MRPS6, CFAP20, PTPN11, PEA15,
ASAH1, TBC1D10A, CCDC85B, REST, ESS2, OGFOD3, PPFIBP2, STMN3, MLLT11, VMA22, RPL3, ZMYM4, WIPF1, OAF, GTSF1, POLA1, NHEJ1, MEX3D, DOK3, NUDT9, LRRFIP2, BLTP3B, MAOA, LRP8, MAP4,
PKN2, MAGEC2, NFIL3, ZC3HC1, RPL31, RHOT1, ENOSF1, FOXK2, TTC19, ALG13, TUBGCP6, EMG1, SAFB, SEC61A1, UTP4, RHOT2, POLR3H, SLC29A3, DPY19L4, RSBN1L, PAXIP1, DPP4, POLR3B, MND1

Gene list: HUPT4_PANCREAS
Pancreatic Adenocarcinoma cell line (Cancer Cell Line Encyclopedia)
Link: https://depmap.org/portal/cell_line/HUPT4_PANCREAS
